Organism: Mus musculus
Source: MSigDB 2026.2.Mm, Reactome pathways

Members (197):
B2m, C3, Cd160, Cd19, Cd1d1, Cd200, Cd200r2, Cd22, Cd226, Cd247, Cd300e, Cd300lb, Cd300ld, Cd300ld2, Cd300ld3, Cd300ld4, Cd300ld5, Cd300lf, Cd300lg, Cd34, Cd3d, Cd3e, Cd3g, Cd40, Cd40lg,
Cd81, Cd8a, Cd8b1, Cd96, Clec2e, Clec4g, Col17a1, Crtam, Cxadr, H2-M1, H2-M10.1, H2-M10.2, H2-M10.3, H2-M10.4, H2-M10.5, H2-M10.6, H2-M11, H2-M2, H2-M3, H2-M5, H2-M9, H2-Q10, H2-Q7, H2-T22, Hcst,
Icam1, Icam2, Icam4, Icam5, Ifitm1, Ifitm2, Ifitm3, Ifitm6, Ifitm7, Ighv1-11, Ighv1-12, Ighv1-15, Ighv1-16, Ighv1-18, Ighv1-19, Ighv1-20, Ighv1-22, Ighv1-23, Ighv1-24, Ighv1-26, Ighv1-31, Ighv1-34, Ighv1-36, Ighv1-37, Ighv1-39,
Ighv1-4, Ighv1-42, Ighv1-43, Ighv1-47, Ighv1-49, Ighv1-5, Ighv1-50, Ighv1-52, Ighv1-53, Ighv1-54, Ighv1-55, Ighv1-56, Ighv1-58, Ighv1-59, Ighv1-61, Ighv1-62-2, Ighv1-62-3, Ighv1-63, Ighv1-64, Ighv1-66, Ighv1-67, Ighv1-69, Ighv1-7, Ighv1-71, Ighv1-72,
Ighv1-74, Ighv1-75, Ighv1-76, Ighv1-77, Ighv1-78, Ighv1-80, Ighv1-81, Ighv1-82, Ighv1-84, Ighv1-85, Ighv1-9, Ighv11-1, Ighv11-2, Ighv12-3, Ighv14-1, Ighv14-2, Ighv14-3, Ighv14-4, Ighv15-2, Ighv3-1, Ighv3-3, Ighv3-4, Ighv3-5, Ighv3-6, Ighv3-8,
Ighv4-1, Ighv5-12, Ighv5-12-4, Ighv5-16, Ighv5-2, Ighv5-4, Ighv5-6, Ighv5-9, Ighv5-9-1, Ighv8-11, Ighv8-12, Ighv8-13, Ighv8-2, Ighv8-4, Ighv8-5, Ighv8-6, Ighv8-8, Ighv8-9, Igkv1-131, Igkv1-132, Igkv1-133, Igkv1-135, Igkv1-35, Igkv11-125, Igkv12-98,
Igkv13-84, Igkv13-85, Igkv15-103, Igkv17-121, Igkv18-36, Igkv2-109, Igkv2-137, Igkv20-101-2, Igkv8-21, Iglc1, Iglc2, Igll1, Itga4, Itgal, Itgb1, Itgb7, Jaml, Kir3dl1, Klrb1a, Klrk1, Lair1, Madcam1, Nectin2, Npdc1, Pianp,
Pilra, Pvr, Raet1e, Sell, Siglec1, Siglece, Siglecf, Siglecg, Slamf6, Slamf7, Trav16, Trav19, Trbc1, Trbc2, Trbv16, Trem1, Trem2, Treml1, Treml2, Treml4, Ulbp1, Vcam1

Set: REACTOME_IMMUNOREGULATORY_INTERACTIONS_BETWEEN_A_LYMPHOID_AND_A_NON_LYMPHOID_CELL
Immunoregulatory interactions between a Lymphoid and a non-Lymphoid cell
Exact source: R-MMU-198933
